Organism: Macaca mulatta
Source: Gene Ontology annotations
Aspect: molecular function
Evidence codes: IBA biological aspect of ancestor; IEA electronic annotation

Genes annotated directly (1):
- FTSJ1 (FtsJ RNA 2'-O-methyltransferase 1): enables, IEA; IBA

GO term: tRNA (guanosine(34)-2'-O-ribose)-methyltransferase activity
Catalysis of the reaction: guanosine(34) in tRNA + S-adenosyl-L-methionine = 2'-O-methylguanosine(34) in tRNA + H+ + S-adenosyl-L-homocysteine.
Identifier: GO:0106340
Synonyms: tRNA (guanosine(34)-2'-O)-methyltransferase activity
Parent terms: is a tRNA (guanine) methyltransferase activity
